Transcription factor: PIN1 (peptidylprolyl cis/trans isomerase, NIMA-interacting 1)
Species: Homo sapiens
Database: ChEA3 tissue library, adipose
Content: genes co-expressed with the factor in samples of this tissue

Co-expressed genes (300):
AURKAIP1, MRPL41, OXLD1, COX5B, FAM174C, TSR3, NDUFS8, RPS19BP1, SCAND1, MRPS26, MRPS34, NDUFA11, MRPL4, UQCR11, COX8A, MICOS13, NUDT8, MRPL28, ANTKMT, PEX10, ALKBH7, NDUFC2, NDUFAF3, NAA38, FBXW5,
PHPT1, DCXR, DDT, ADRM1, MCRIP1, MACROD1, NOSIP, ZNF524, DGCR6L, ECI1, H2AJ, CHCHD2, NDUFB7, BOLA1, CHLSN, DNPH1, BBLN, BABAM1, MRPL43, MRPL38, MZT2B, FBXL15, ROMO1, MRPL57, MRPL34,
UQCRQ, MPST, TSSC4, ZNHIT1, CYC1, CCDC106, SLC39A3, TRAPPC6A, MRPS24, SSNA1, DPM3, NDUFV1, NDUFB11, ENDOG, SLC25A11, NUDT16L1, NT5C, LSM4, TSPO, COPE, THAP7, MRPL54, ARL2, ZNF511, BAD,
C8orf82, TIMM17B, SAC3D1, GAMT, NDUFB10, ELOB, POLR2L, MBD3, COX6A1, BOLA2B, METTL26, PTRH1, POLR2I, SELENOO, ACADS, ATG4D, FLYWCH2, CDC34, ISOC2, MGMT, FASTK, PTRHD1, PSMB10, EXOSC4, SURF2,
MESP1, ABHD14A, PAM16, POP7, R3HCC1, BORCS6, NDUFB2, NR2F6, C1orf122, MIIP, LRP3, TAF6L, NCBP2AS2, TIMM13, NME3, SLC25A10, ZNF787, PAOX, ASPSCR1, TMEM160, LIN7B, MRPS12, PRDX2, MRPS18A, PLEKHJ1,
AKR7A2, TIMM8B, CPTP, MCRIP2, ADISSP, MIEN1, NDUFA13, FDX2, HIGD2A, SCO2, PGP, PWWP2B, NDUFAF8, UQCC4, NUDT14, AC007325.4, TUSC1, KIAA2013, TRIR, PRADC1, TST, HSD17B10, CLPP, MRPL23, NDUFB8,
SDHAF1, PXMP2, APRT, GTPBP6, NDUFAB1, SLX9, MLF2, SIVA1, COMMD5, CHADL, NECAB3, ECSIT, NHP2, UBXN6, MTLN, RCC1L, PSMD8, JOSD2, LRRC47, COA3, UQCR10, NFKBIL1, NDUFA2, COPS9, ATP5ME,
PHLDA3, PPP1R16A, EIF3G, DPP7, CIAO3, STX10, DOHH, UBAC1, GRHPR, NDUFA7, UQCC5, TRAPPC5, FPGS, ZNF768, TBCB, TRMT61A, CAVIN3, RILP, TMEM129, BCAT2, ZGPAT, C19orf73, FAM89B, DECR2, STUB1,
DUSP23, POLR2E, TMUB1, ZNHIT2, RHOD, IRX2-DT, POLRMT, G6PC3, OAZ1, NDUFS6, RBM42, TMEM141, HRAS, DDA1, ATP5F1D, NDUFC1, DMAC1, MRM1, SELENOH, ADCK5, GPS1, TMEM11, HMG20B, CUTA, NDUFA3,
MAP1LC3A, SLC66A2, RPUSD1, ZMAT5, TMEM223, ZFPL1, NAPRT, ABHD17A, ZNF672, TPGS1, LDHD, DUS1L, RPP25L, PRDX5, AC004967.7, NR1H2, YJU2, RPS28, TUFM, GLI4, CDK2AP2, PRELID1, CKB, SIRT2, MON1A,
UBL7, NAXE, CIAO2B, CMC4, C19orf53, PDF, SAMD1, GET4, CINP, FMC1, PSMA7, DVL1, BSG, CTU1, RPLP2, CCDC22, PAXX, JMJD7, RAB40C, TMEM147, STK11, PLPP7, TMEM187, YIPF2, ZFTRAF1,
GPT, ABHD16B, PTGES2, TWF2, TP53I13, NDUFS3, UBTD1, BLVRB, COA4, CCDC85B, SARS2, PTDSS2, RPL36, GUK1, MLST8, NDUFA6, ATP5MF, JTB, OGFR, PUF60, ATP5MJ, SLC33A2, GCDH, PSMG3, TSFM
